Organism: Homo sapiens
Source: Alliance of Genome Resources disease annotations
Evidence codes: IAGP association of genotype and phenotype

Associated genes (1):
- DNAL4 (dynein axonemal light chain 4): implicated, IAGP

Disease: mirror movements 3
A congenital mirror movement disorder that has material basis in homozygous mutation in the DNAL4 gene on chromosome 22q13.
Identifier: DOID:0070639
Synonyms: MRMV3
Parent terms: is a autosomal recessive disease; is a congenital mirror movement disorder; is a Dyskinesias
